Gene set: BL2464 (TGS1)
Species: Homo sapiens
Database: Harmonizome dataset NURSA Protein Complexes
Set type: protein complex
Association: protein-protein complex associations by identification of protein in complex recovered using IP-MS
Measurement: protein complex by immuno-precipitation followed by mass spectrometry

Genes (54):
- ABCC6 (ATP binding cassette subfamily C member 6)
- ARHGEF2 (Rho/Rac guanine nucleotide exchange factor 2)
- CCT4 (chaperonin containing TCP1 subunit 4)
- CD101 (CD101 molecule)
- CIC (capicua transcriptional repressor)
- CPD (carboxypeptidase D)
- CSTA (cystatin A)
- CUEDC2 (CUE domain containing 2)
- DCD (dermcidin)
- DDX17 (DEAD-box helicase 17)
- DNM1L (dynamin 1L)
- EEF1A2 (eukaryotic translation elongation factor 1 alpha 2)
- EEF1D (eukaryotic translation elongation factor 1 delta)
- EIF4G2 (eukaryotic translation initiation factor 4 gamma 2)
- EIF5AL1 (eukaryotic translation initiation factor 5A like 1)
- GBE1 (1,4-alpha-glucan branching enzyme 1)
- GCN1 (GCN1 activator of EIF2AK4)
- GTF2I (general transcription factor IIi)
- GTF2IRD2B (GTF2I repeat domain containing 2B)
- HNRNPU (heterogeneous nuclear ribonucleoprotein U)
- HSPA1B (heat shock protein family A (Hsp70) member 1B)
- HSPA2 (heat shock protein family A (Hsp70) member 2)
- HSPA5 (heat shock protein family A (Hsp70) member 5)
- HSPA6 (heat shock protein family A (Hsp70) member 6)
- HSPA8 (heat shock protein family A (Hsp70) member 8)
- HSPB1 (heat shock protein family B (small) member 1)
- HUS1 (HUS1 checkpoint clamp component)
- ITPKB (inositol-trisphosphate 3-kinase B)
- KIF15 (kinesin family member 15)
- LMNA (lamin A/C)
- LOC100128088
- MELTF (melanotransferrin)
- MID1 (midline 1)
- NDRG1 (N-myc downstream regulated 1)
- OR6N2 (olfactory receptor family 6 subfamily N member 2)
- PARP1 (poly(ADP-ribose) polymerase 1)
- PCBP1 (poly(rC) binding protein 1)
- PCBP3 (poly(rC) binding protein 3)
- PTPRC (protein tyrosine phosphatase receptor type C)
- RFC5 (replication factor C subunit 5)
- RPL10A (ribosomal protein L10a)
- TCEA1 (transcription elongation factor A1)
- TGS1 (trimethylguanosine synthase 1)
- TMPO (thymopoietin)
- TOP2A (DNA topoisomerase II alpha)
- TRIP13 (thyroid hormone receptor interactor 13)
- TUBA1C (tubulin alpha 1c)
- TUBA3E (tubulin alpha 3e)
- TUBB (tubulin beta class I)
- TUBB2A (tubulin beta 2A class IIa)
- TUBB4B (tubulin beta 4B class IVb)
- TUBB6 (tubulin beta 6 class V)
- UBTFL1 (upstream binding transcription factor like 1)
- VIM (vimentin)
